GO term: plus-end directed microfilament motor activity
Species: Canis lupus familiaris
Database: Gene Ontology annotations
Description: A motor activity that generates movement along a microfilament towards the plus end, driven by ATP hydrolysis. The minus end of an actin filament is the end that does not preferentially add actin monomers.
Identifier: GO:0060002
Synonyms: barbed-end directed actin-filament motor activity; plus-end directed actin-filament motor activity
Parent terms: is a microfilament motor activity
Aspect: molecular function
Evidence codes: IEA electronic annotation

Genes annotated directly (2):
- MYO10 (myosin X): enables, IEA
- MYO3A (myosin IIIA): enables, IEA
